Organism: Homo sapiens
Source: GenCC gene-disease validity submissions

Genes (1):
- CPS1 (carbamoyl-phosphate synthase 1): definitive (autosomal recessive, ClinGen) PMID:3545062 PMID:8486760; strong (autosomal recessive, Labcorp Genetics (formerly Invitae)) PMID:237300 PMID:21120950; definitive (autosomal recessive, Myriad Women's Health); supportive (autosomal recessive, Orphanet) PMID:20800523; 2 more

Disease: carbamoyl phosphate synthetase I deficiency disease
Identifier: MONDO:0009376
